Organism: Homo sapiens
Source: Harmonizome dataset DGIdb Drug Targets 2026
Set type: drug
Association: protein-drug associations by data aggregation and curation
Measurement: association by data aggregation

Genes (31):
- HYAL2 (hyaluronidase 2)
- TNFRSF11B (TNF receptor superfamily member 11b)
- CAST (calpastatin)
- TPM3 (tropomyosin 3)
- GHRL (ghrelin and obestatin prepropeptide)
- ADRA2B (adrenoceptor alpha 2B)
- MAPK10 (mitogen-activated protein kinase 10)
- ADRA1B (adrenoceptor alpha 1B)
- ADRA1D (adrenoceptor alpha 1D)
- ADRB1 (adrenoceptor beta 1)
- ADRA1A (adrenoceptor alpha 1A)
- ADRA2A (adrenoceptor alpha 2A)
- ADRB3 (adrenoceptor beta 3)
- SLC2A4 (solute carrier family 2 member 4)
- ADRB2 (adrenoceptor beta 2)
- CA1 (carbonic anhydrase 1)
- ADRA2C (adrenoceptor alpha 2C)
- PIK3CB (phosphatidylinositol-4,5-bisphosphate 3-kinase catalytic subunit beta)
- G6PD (glucose-6-phosphate dehydrogenase)
- HIF1A (hypoxia inducible factor 1 subunit alpha)
- RECQL (RecQ like helicase)
- MTOR (mechanistic target of rapamycin kinase)
- APEX1 (apurinic/apyrimidinic endodeoxyribonuclease 1)
- DRD1 (dopamine receptor D1)
- FEN1 (flap structure-specific endonuclease 1)
- POLK (DNA polymerase kappa)
- KDM4E (lysine demethylase 4E)
- HSD17B10 (hydroxysteroid 17-beta dehydrogenase 10)
- MAPT (microtubule associated protein tau)
- VDR (vitamin D receptor)
- NFE2L2 (NFE2 like bZIP transcription factor 2)

Gene set: EPINEPHRINE
Link: https://dgidb.org/results?searchType=drug&searchTerms=EPINEPHRINE
